Organism: Macaca mulatta
Source: Gene Ontology annotations
Aspect: molecular function
Evidence codes: IEA electronic annotation

Genes annotated directly (1):
- PARP1 (poly(ADP-ribose) polymerase 1): enables, IEA

GO term: NAD+-protein-tyrosine ADP-ribosyltransferase activity
Catalysis of the reaction: L-tyrosyl-[protein] + NAD+ = H+ + nicotinamide + O-(ADP-D-ribosyl)-L-tyrosyl-[protein].
Identifier: GO:0140808
Parent terms: is a NAD+-protein mono-ADP-ribosyltransferase activity
